Mammary gland development pathway - Puberty (Stage 2 of 4)
Homo sapiens, miEAA, miRPathDB WikiPathways mature

microRNAs (45):
hsa-let-7g-5p, hsa-miR-125a-5p, hsa-miR-1293, hsa-miR-1296-5p, hsa-miR-1299, hsa-miR-134-5p, hsa-miR-138-5p, hsa-miR-145-5p, hsa-miR-16-2-3p, hsa-miR-18b-5p, hsa-miR-193a-3p, hsa-miR-195-3p, hsa-miR-19a-3p, hsa-miR-19b-1-5p, hsa-miR-206, hsa-miR-22-3p, hsa-miR-222-3p, hsa-miR-29a-3p, hsa-miR-29b-3p, hsa-miR-3157-5p, hsa-miR-326, hsa-miR-33a-5p, hsa-miR-34a-3p, hsa-miR-34a-5p, hsa-miR-34b-3p,
hsa-miR-34c-5p, hsa-miR-378a-3p, hsa-miR-4289, hsa-miR-4426, hsa-miR-4464, hsa-miR-4483, hsa-miR-449a, hsa-miR-4647, hsa-miR-4662b, hsa-miR-4691-3p, hsa-miR-4748, hsa-miR-494-3p, hsa-miR-548au-3p, hsa-miR-593-3p, hsa-miR-6765-5p, hsa-miR-7845-5p, hsa-miR-8080, hsa-miR-875-3p, hsa-miR-92a-1-5p, hsa-miR-96-5p
